GO term: regulation of astrocyte differentiation
Species: Bos taurus
Database: Gene Ontology annotations
Description: Any process that modulates the frequency, rate or extent of astrocyte differentiation.
Identifier: GO:0048710
Parent terms: is a regulation of glial cell differentiation
Regulates: regulates astrocyte differentiation
Child terms with annotated genes: positive regulation of astrocyte differentiation (3); negative regulation of astrocyte differentiation (3); regulation of astrocyte activation (2)
Aspect: biological process
Evidence codes: IEA electronic annotation; ISS sequence or structural similarity

Genes annotated directly (2):
- EPHA4 (EPH receptor A4): involved in, IEA
- QKI (QKI, KH domain containing RNA binding): involved in, ISS

Further genes annotated to more specific terms (6):
- LDLR (low density lipoprotein receptor)
- NOTCH1 (notch receptor 1)
- SERPINE2 (serpin family E member 2)
- HES1 (hes family bHLH transcription factor 1)
- NOG (noggin)
- NR1D1 (nuclear receptor subfamily 1 group D member 1)
